Compounds and their targets, DGIdb
Organism: Homo sapiens

ZAMICASTAT: DBH (inhibitor; ChEMBL)
NEPICASTAT: DBH (inhibitor; GuideToPharmacology, TdgClinicalTrial)
COMPOUND 13 [PMID: 37465299]: DCAF1 (inhibitor; GuideToPharmacology)
YT47R: DCAF1 (inhibitor; GuideToPharmacology)
OICR-8268: DCAF1 (inhibitor; GuideToPharmacology)
D-157495: DCPS (TTD, TdgClinicalTrial)
2-ETHYL-BENZIMIDAZOLE: DDAH1 (DTC)
COMPOUND 2E [PMID: 19013076]: DDAH1 (inhibitor; GuideToPharmacology)
AV-201: DDC (TTD)
Patrome: DDC (TTD)
PROSAVIN: DDC (TTD); TH (TTD); GCH1 (TTD)
IPX066: DDC (TdgClinicalTrial)
PF-04523655: DDIT4 (TTD)
5-AMINONICOTINIC ACID: DDO (DTC)
MALONIC ACID: DDO (DTC); ME3 (DTC)
US9695118, 4: DDR1 (TTD)
NG7: DDR1 (TTD)
US9156852, 83: DDR1 (TTD)
US9695118, 8: DDR1 (TTD)
VAPBGCRAUJRZPO-UHFFFAOYSA-N: DDR1 (TTD)
BDBM50080408: DDR1 (TTD)
US9567304, Compound F-54: DDR1 (TTD)
US9567304, Compound N-9: DDR1 (TTD)
COMPOUND 4 [PMID: 26191369]: DDR1 (inhibitor; GuideToPharmacology)
COMPOUND 6J [PMID: 27219676]: DDR1 (inhibitor; GuideToPharmacology)
US9156852, 1: DDR2 (TTD)
US9156852, 105: DDR2 (TTD)
US9156852, 38: DDR2 (TTD)
COMPOUND 1 [PMID: 31477924]: DDR2 (inhibitor; GuideToPharmacology); DDR1 (inhibitor; GuideToPharmacology)
DDR-IN-1: DDR2 (inhibitor; GuideToPharmacology); DDR1 (inhibitor; GuideToPharmacology)
P-P68 INHIBITOR RX-5902: DDX5 (TTD)
RBM2-1B: DEGS1 (inhibitor; GuideToPharmacology)
SKI II: DEGS1 (inhibitor; GuideToPharmacology); SPHK1 (inhibitor; GuideToPharmacology); SPHK2 (inhibitor; GuideToPharmacology)
Azole derivative 7: DGAT1 (TTD)
Lactam derivative 1: DGAT1 (TTD)
PMID25470667-Compound-BAY744113: DGAT1 (TTD)
Pyridine-amide derivative 1: DGAT1 (TTD)
Pyridine-carboximide derivative 2: DGAT1 (TTD)
amidepsines: DGAT1 (TTD)
Benzamide derivative 19: DGAT1 (TTD)
